Organism: Homo sapiens
Source: Enrichr library Rare Diseases AutoRIF Gene Lists
Set type: genes associated with a disease
Resource: https://amp.pharm.mssm.edu/geneshot/

Genes (21):
- PTEN (phosphatase and tensin homolog)
- ZDHHC14 (zDHHC palmitoyltransferase 14)
- CD34 (CD34 molecule)
- TNF (tumor necrosis factor)
- CPM (carboxypeptidase M)
- FAS (Fas cell surface death receptor)
- TWNK (twinkle mtDNA helicase)
- CD4 (CD4 molecule)
- MGMT (O-6-methylguanine-DNA methyltransferase)
- MKI67 (marker of proliferation Ki-67)
- MPDZ (multiple PDZ domain crumbs cell polarity complex component)
- SGCE (sarcoglycan epsilon)
- MTM1 (myotubularin 1)
- NFIB (nuclear factor I B)
- CDKN2A (cyclin dependent kinase inhibitor 2A)
- BCL2 (BCL2 apoptosis regulator)
- MOS (MOS proto-oncogene, serine/threonine kinase)
- HPS1 (HPS1 biogenesis of lysosomal organelles complex 3 subunit 1)
- PLAGL1 (PLAG1 like zinc finger 1)
- FGFR2 (fibroblast growth factor receptor 2)
- PAX5 (paired box 5)

Set: Chromosome 10 uniparental disomy
